# VEZF1 (vascular endothelial zinc finger 1)

Organism: Homo sapiens
Source: RegNetwork

Targets (1):
- IL3 (interleukin 3)
